# Dehydroepiandrosterone

Organism: Homo sapiens
Source: Harmonizome dataset DrugBank Drug Targets
Set type: drug
Association: protein-drug associations by manual literature curation
Measurement: association by literature curation

An androstanoid that is androst-5-ene substituted by an beta-hydroxy group at position 3 and an oxo group at position 17. It is a naturally occurring steroid hormone produced by the adrenal glands. (Chemical Entities of Biological Interest Ontology, CHEBI_28689)

Genes (33):
CYP3A7, ESR1, ESR2, GABRA1, GABRA2, GABRA3, GABRA4, GABRA5, GABRA6, GABRB1, GABRB2, GABRB3, GABRD, GABRE, GABRG1, GABRG2, GABRG3, GABRP, GABRQ, GRIN1, GRIN2A, GRIN2B, GRIN2C, GRIN2D, GRIN3A,
GRIN3B, HSD17B1, NR1I2, NR1I3, PPARA, SIGMAR1, SULT2A1, SULT2B1

Link: http://www.drugbank.ca/drugs/DB01708
